negative regulation of retrograde transport, endosome to Golgi (GO:1905280)
Mus musculus, miEAA, GO Annotations indirect mature

microRNAs (5):
- mmu-miR-495-3p
- mmu-miR-30e-5p
- mmu-miR-340-5p
- mmu-miR-124-3p
- mmu-miR-1192
